histone H3K9me/H3K9me2 demethylase activity
Sus scrofa, Gene Ontology annotations

Catalysis of the removal of a methyl group from a di or a monomethyl-lysine residue at position 9 of the histone H3 protein. This is a dioxygenase reaction that is dependent on Fe(II) and 2-oxoglutarate.

Identifier: GO:0140683
Synonyms: histone H3-di/monomethyl-lysine-9 demethylase activity
Parent terms: is a 2-oxoglutarate-dependent dioxygenase activity; is a histone H3K9 demethylase activity
Aspect: molecular function
Evidence codes: IEA electronic annotation

Genes annotated directly: enables, IEA (6):
- KDM7A (lysine demethylase 7A)
- PHF8 (PHD finger protein 8)
- KDM3B (lysine demethylase 3B)
- HR (HR lysine demethylase and nuclear receptor corepressor)
- KDM3A (lysine demethylase 3A)
- KDM1A (lysine demethylase 1A)
